Organism: Homo sapiens
Source: Enrichr library Rare Diseases GeneRIF ARCHS4 Predictions
Set type: genes associated with a disease
Resource: https://www.ncbi.nlm.nih.gov/gene/about-generif

Genes (200):
ACOD1, ACP5, ADA2, ADGRE2, ADORA2A, ADPRH, AMPD3, APOL3, ARAP1, ARHGAP31, ARID5A, BCL3, C1QA, C1QC, C3AR1, C5AR1, CAPG, CCR1, CCR5, CCRL2, CD14, CD274, CD4, CD40, CD53,
CD68, CD80, CD84, CD86, CD93, CEBPB, CH507-9B2.1, CHST11, CMKLR1, CMPK2, CREG1, CSF1R, CTSB, CTSL, CTSS, CTSZ, CYBB, CYTH1, CYTH4, DHX58, DRAM1, DUSP5, EHD1, EHD4, ELF4,
ELL, EMILIN2, ENG, FCER1G, FCGRT, FERMT3, FGR, FLVCR2, FMNL1, FMNL3, FOLR2, FPR3, FTL, GBP1, GBP2, GM2A, GMIP, GNAI2, GNS, GPR132, GPR137B, GPR84, GRAMD1A, GRN, HCK,
HCLS1, HLA-A, HLA-E, ICAM1, IFI30, IFNGR2, IL10RA, IL1RN, IL27, IRAK2, IRF5, ITGAX, LACTB, LAMP1, LAP3, LAPTM5, LCP1, LCP2, LGALS9, LGMN, LHFPL2, LILRA3, LILRB1, LILRB2, LILRB3,
LILRB4, LILRB5, LITAF, LYN, MAN2B1, MAPKAPK2, METRNL, MGAT1, MMP19, MMP9, MOB3C, MPEG1, MSC, MYO1G, MYO9B, N4BP1, NCF2, NCKAP1L, NFKB1, NFKB2, NFKBIE, NINJ1, NOD2, NPL, OSCAR,
PARP12, PFKFB3, PIK3AP1, PIK3R5, PILRA, PIM3, PLA2G7, PLAUR, PLEKHM2, PLEKHO1, PLEKHO2, PLXND1, PPP1R18, PRKCD, PSAP, PTAFR, PTPN1, RAB35, RAB7B, RAPGEF1, RASSF5, RELB, RGL1, RHOG, RNASE1,
RNF19B, RUNX3, SBNO2, SIGLEC1, SIGLEC9, SIRPA, SLAMF1, SLAMF7, SLAMF8, SLC15A3, SLC2A6, SLC43A2, SOCS1, SOCS3, SOD2, SPHK1, SPI1, SQOR, SRC, STAB1, STAT5A, STX11, TAP1, TCIRG1, TGFB1,
THEMIS2, TICAM1, TLN1, TLR2, TLR4, TLR8, TMEM127, TNF, TNFAIP2, TNFAIP8, TNFRSF14, TNFRSF1B, TNIP1, TOM1, TRAF1, TYMP, TYROBP, UNC93B1, USP12, VASP, VAV1, VSIG4, ZC3H12A, ZNF710, ZNFX1

Gene set: Rosai-Dorfman disease
